# sensory perception of taste (GO:0050909)

Organism: Caenorhabditis elegans
Source: WormEnrichr library Coexpression Predicted GO Biological Process 2018
Set type: genes predicted for the term from their co-expression with genes already linked to it

Genes (200):
aat-5, abts-3, acr-12, acr-19, acr-2, acy-1, acy-2, aex-3, aex-6, amt-3, avr-14, bug-1, cab-1, cal-4, cat-1, ccb-1, cdka-1, cdkl-1, cha-1, che-12, cho-1, cka-2, ckk-1, ckr-2, clip-1,
cmk-1, cpna-4, cpna-5, cwp-5, daf-37, daf-5, dat-1, dgk-1, dop-1, dop-2, dop-3, dop-5, dyc-1, dyf-6, dyn-1, eat-4, egl-2, egl-21, egl-36, egl-47, F10E7.9, F21D12.3, F43C9.2, F54C9.7, feh-1,
flp-1, flp-11, flp-12, flp-18, flp-7, flp-8, flp-9, frm-3, gar-1, gar-2, gar-3, gbb-1, gbb-2, gcy-18, gcy-32, gcy-8, glc-3, glc-4, glr-1, glr-5, gnrr-4, gpa-14, gpa-2, gpa-3, gpa-7,
gpcp-1, hif-1, ida-1, inpp-1, ins-1, ins-18, irk-1, jnk-1, kcnl-2, kin-1, kin-29, klu-1, klu-2, kvs-1, lad-2, lgc-30, lgc-38, lgc-39, lgc-4, lgc-41, lgc-46, lgc-55, lgc-56, lgc-57, lgc-58,
lite-1, lron-14, M03C11.1, madd-4, mapk-15, marc-5, mec-1, mec-17, mec-18, mec-2, mec-3, mec-4, mec-7, mec-9, mgl-3, mod-1, mps-1, nca-2, ncx-4, nlp-1, nlp-14, nmr-1, npr-16, npr-18, npr-27,
npr-3, odr-2, odr-3, olrn-1, pde-1, pde-3, pde-4, pdfr-1, plc-1, ptl-1, ptp-3, qui-1, rab-3, rab-37, rbf-1, rga-6, rimb-1, sad-1, sbt-1, scd-2, ser-2, ser-7, slo-1, slo-2, snet-1,
snf-11, sng-1, snn-1, snt-1, snt-3, snt-4, snt-7, sol-1, sulp-1, syd-1, tag-180, tax-6, tbc-16, tbc-18, tbc-8, tig-2, tom-1, tpa-1, trk-1, trp-1, trp-2, twk-17, twk-29, twk-43, twnk-1,
tyra-2, tyra-3, ubc-17, unc-10, unc-103, unc-104, unc-13, unc-14, unc-17, unc-18, unc-2, unc-25, unc-36, unc-4, unc-41, unc-43, unc-47, unc-58, unc-7, unc-77, unc-79, unc-8, unc-80, unc-9, Y42A5A.1
